SSR4-CDG
Homo sapiens, Orphanet rare diseases and associated genes

SSR4-CDG is a form of congenital disorders of N-linked glycosylation characterized by neurologic abnormalities (global developmental delay in language, social skills and fine and gross motor development, intellectual disability, hypotonia, microcephaly, seizures/epilepsy), facial dysmorphism (deep set eyes, large ears, hypoplastic vermillion of upper lip, large mouth with widely spaced teeth), feeding problems often due to chewing difficulties and aversion to food with certain textures, failure to thrive, gastrointestinal abnormalities (reflux or vomiting) and strabismus. The disease is caused by mutations in the gene  SSR4 (Xq28).

Identifier: ORPHA:370927
Parent terms: is a Multiple congenital anomalies/dysmorphic syndrome-intellectual disability; is a Disorder of protein N-glycosylation; is a Congenital disorder of glycosylation with epilepsy as a major feature; is a Genetic multiple congenital anomalies/dysmorphic syndrome-intellectual disability

Associated genes (1):
- SSR4 (signal sequence receptor subunit 4): disease-causing germline mutation(s), PMID:24218363
